# ceramide transport

Organism: Drosophila melanogaster
Source: Gene Ontology annotations
Aspect: biological process
Evidence codes: IBA biological aspect of ancestor; IDA direct assay

The directed movement of ceramides into, out of or within a cell, or between cells, by means of some agent such as a transporter or pore. Ceramides are a class of lipid composed of sphingosine linked to a fatty acid.

Genes annotated directly (3):
- cert (ceramide transfer protein): involved in, IDA PMID:17592126
- CG30392 (uncharacterized protein): involved in, IBA
- CG6299 (uncharacterized protein): involved in, IBA

Identifier: GO:0035627
Parent terms: is a lipid transport; is a nitrogen compound transport
Child terms with annotated genes: ER to Golgi ceramide transport (1); ceramide 1-phosphate transport (2)
